Curated Gene Ontology annotations of one organism
Evidence codes: IDA direct assay

N-methyltransferase activity (molecular function, GO:0008170)
- lmbJ (Methyltransferase domain-containing protein): enables, IDA PMID:24166757

Organism: Streptomyces lincolnensis
